# HP_LEFT_VENTRICULAR_HYPERTROPHY

Organism: Homo sapiens
Source: MSigDB 2026.2.Hs, Human Phenotype Ontology

Left ventricular hypertrophy. Enlargement or increased size of the heart left ventricle. [MP:0002625]

Members (125):
- ABCA1 (ATP binding cassette subfamily A member 1)
- ABCC9 (ATP binding cassette subfamily C member 9)
- ACTC1 (actin alpha cardiac muscle 1)
- ACTN2 (actinin alpha 2)
- ADAM17 (ADAM metallopeptidase domain 17)
- AIP (AHR interacting HSP90 co-chaperone)
- ALPK3 (alpha kinase 3)
- ARL6 (ARF like GTPase 6)
- ARSK (arylsulfatase family member K)
- ATP6AP2 (ATPase H+ transporting accessory protein 2)
- B3GAT3 (beta-1,3-glucuronyltransferase 3)
- BAG3 (BAG cochaperone 3)
- BBS1 (Bardet-Biedl syndrome 1)
- BIN1 (bridging integrator 1)
- C1QBP (complement C1q binding protein)
- CACNA1D (calcium voltage-gated channel subunit alpha1 D)
- CCDC28B (coiled-coil domain containing 28B)
- CHST3 (carbohydrate sulfotransferase 3)
- CILK1 (ciliogenesis associated kinase 1)
- COG1 (component of oligomeric golgi complex 1)
- COL1A2 (collagen type I alpha 2 chain)
- COQ7 (coenzyme Q7, hydroxylase)
- COQ9 (coenzyme Q9)
- COX16 (cytochrome c oxidase assembly factor COX16)
- COX18 (cytochrome c oxidase assembly factor COX18)
- CYP11B1 (cytochrome P450 family 11 subfamily B member 1)
- CYP11B2 (cytochrome P450 family 11 subfamily B member 2)
- DBR1 (debranching RNA lariats 1)
- DMD (dystrophin)
- DTNA (dystrobrevin alpha)
- EPG5 (ectopic P-granules 5 autophagy tethering factor)
- ESPN (espin)
- FBXL4 (F-box and leucine rich repeat protein 4)
- FHL1 (four and a half LIM domains 1)
- FKRP (fukutin related protein)
- FLNC (filamin C)
- FZR1 (fizzy and cell division cycle 20 related 1)
- GAA (alpha glucosidase)
- GLA (galactosidase alpha)
- GLRX5 (glutaredoxin 5)
- GNPTAB (N-acetylglucosamine-1-phosphate transferase subunits alpha and beta)
- GTPBP3 (GTP binding protein 3, mitochondrial)
- GYS1 (glycogen synthase 1)
- HADHA (hydroxyacyl-CoA dehydrogenase trifunctional multienzyme complex subunit alpha)
- HADHB (hydroxyacyl-CoA dehydrogenase trifunctional multienzyme complex subunit beta)
- HCN4 (hyperpolarization activated cyclic nucleotide gated potassium channel 4)
- HSD11B2 (hydroxysteroid 11-beta dehydrogenase 2)
- INSR (insulin receptor)
- JKAMP (JNK1/MAPK8 associated membrane protein)
- JPH2 (junctophilin 2)
- KCNJ5 (potassium inwardly rectifying channel subfamily J member 5)
- LDB3 (LIM domain binding 3)
- LOX (lysyl oxidase)
- LRPPRC (leucine rich pentatricopeptide repeat containing)
- LZTR1 (leucine zipper like post translational regulator 1)
- MEN1 (menin 1)
- MOGS (mannosyl-oligosaccharide glucosidase)
- MT-CO1 (mitochondrially encoded cytochrome c oxidase I)
- MT-CO2 (mitochondrially encoded cytochrome c oxidase II)
- MT-CO3 (mitochondrially encoded cytochrome c oxidase III)
- MT-CYB (mitochondrially encoded cytochrome b)
- MT-ND1 (mitochondrially encoded NADH dehydrogenase 1)
- MT-ND5 (mitochondrially encoded NADH dehydrogenase 5)
- MT-ND6 (mitochondrially encoded NADH dehydrogenase 6)
- MT-TC (mitochondrially encoded tRNA cysteine)
- MT-TF (mitochondrially encoded tRNA phenylalanine)
- MT-TH (mitochondrially encoded tRNA histidine)
- MT-TK (mitochondrially encoded tRNA lysine)
- MT-TL1 (mitochondrially encoded tRNA leucine 1 (UUA/G))
- MT-TL2 (mitochondrially encoded tRNA leucine 2 (CUN))
- MT-TQ (mitochondrially encoded tRNA glutamine)
- MT-TS1 (mitochondrially encoded tRNA serine 1 (UCN))
- MT-TS2 (mitochondrially encoded tRNA serine 2 (AGU/C))
- MT-TV (mitochondrially encoded tRNA valine)
- MT-TW (mitochondrially encoded tRNA tryptophan)
- MTX2 (metaxin 2)
- MYH6 (myosin heavy chain 6)
- MYL2 (myosin light chain 2)
- MYL3 (myosin light chain 3)
- MYOZ2 (myozenin 2)
- MYPN (myopalladin)
- NAXD (NAD(P)HX dehydratase)
- NDUFS2 (NADH:ubiquinone oxidoreductase core subunit S2)
- NEK8 (NIMA related kinase 8)
- NEXN (nexilin F-actin binding protein)
- NKX2-5 (NK2 homeobox 5)
- NONO (non-POU domain containing octamer binding)
- NPPA (natriuretic peptide A)
- PIGA (phosphatidylinositol glycan anchor biosynthesis class A)
- PLN (phospholamban)
- POLG (DNA polymerase gamma, catalytic subunit)
- POLG2 (DNA polymerase gamma 2, accessory subunit)
- POMT1 (protein O-mannosyltransferase 1)
- POMT2 (protein O-mannosyltransferase 2)
- PSEN1 (presenilin 1)
- PSEN2 (presenilin 2)
- RIT1 (Ras like without CAAX 1)
- RNU7-1 (RNA, U7 small nuclear 1)
- RRM2B (ribonucleotide reductase regulatory TP53 inducible subunit M2B)
- RYR1 (ryanodine receptor 1)
- SCN5A (sodium voltage-gated channel alpha subunit 5)
- SCO1 (synthesis of cytochrome C oxidase 1)
- SDHA (succinate dehydrogenase complex flavoprotein subunit A)
- SDHAF1 (succinate dehydrogenase complex assembly factor 1)
- SDHB (succinate dehydrogenase complex iron sulfur subunit B)
- SDHD (succinate dehydrogenase complex subunit D)
- SGSM3 (small G protein signaling modulator 3)
- SLC25A24 (solute carrier family 25 member 24)
- SLC25A4 (solute carrier family 25 member 4)
- SMAD3 (SMAD family member 3)
- SPEG (striated muscle enriched protein kinase)
- SVIL (supervillin)
- TCAP (titin-cap)
- TLL1 (tolloid like 1)
- TNNI3 (troponin I3, cardiac type)
- TNNT2 (troponin T2, cardiac type)
- TPK1 (thiamin pyrophosphokinase 1)
- TRIM63 (tripartite motif containing 63)
- TRMT10C (tRNA methyltransferase 10C, mitochondrial RNase P subunit)
- TTN (titin)
- TTR (transthyretin)
- TWNK (twinkle mtDNA helicase)
- WDR35 (WD repeat domain 35)
- ZNF462 (zinc finger protein 462)
- ZNF687 (zinc finger protein 687)

Exact source: HP:0001712
